vitamin D catabolic process
Drosophila melanogaster, Gene Ontology annotations

The chemical reactions and pathways resulting in the breakdown of vitamin D, any of a group of related, fat-soluble compounds that are derived from delta-5,7 steroids and play a central role in calcium metabolism. Specific forms of vitamin D include calciferol (ergocalciferol; vitamin D2) and cholecalciferol (calciol; vitamin D3).

Identifier: GO:0042369
Synonyms: vitamin D breakdown; vitamin D catabolism; vitamin D degradation
Parent terms: is a steroid catabolic process; is a vitamin D metabolic process; is a fat-soluble vitamin catabolic process
Aspect: biological process
Evidence codes: ISS sequence or structural similarity

Genes annotated directly (1):
- Cyp12d1-d (Cytochrome P450 12d1 distal): involved in, ISS
